Disease: mal de Meleda
Species: Xenopus tropicalis
Database: Alliance of Genome Resources disease annotations
Description: A palmoplantar keratosis characterized by autosomal recessive inheritance of symmetric palmoplantar hyperkeratosis that progressively extends to the dorsal surfaces of hands and feet and ichthyotic changes elsewhere that has material basis in homozygous mutation in the SLURP1 gene on chromosome 8q24.
Identifier: DOID:0060862
Synonyms: ACROERYTHROKERATODERMA; hereditary palmoplantar keratoderma, Gamborg-Nielsen type; keratosis palmoplantaris transgrediens of Siemens; MDM; Meleda disease; palmoplantar keratoderma, Gamborg-Nielsen type
Parent terms: is a autosomal recessive disease; is a palmoplantar keratosis
Evidence codes: IEA electronic annotation

Associated genes (1):
- LOC116411725 (secreted Ly-6/uPAR-related protein 1-like): implicated via orthology, IEA based on SLURP1 (Hsa), Slurp1 (Mmu)
